RNA fragment catabolic process
Gallus gallus, Gene Ontology annotations

The chemical reactions and pathways resulting in the breakdown of a fragment of RNA, such as excised introns or sequences removed from ribosomal RNA during processing.

Identifier: GO:0000292
Synonyms: RNA fragment breakdown; RNA fragment catabolism; RNA fragment degradation
Parent terms: is a RNA catabolic process
Aspect: biological process
Evidence codes: IEA electronic annotation

Genes annotated directly (1):
- DBR1 (debranching RNA lariats 1): involved in, IEA
